microRNA set: ZMAT2
Species: Homo sapiens
Database: miEAA, NPInter mature

microRNAs (21):
- hsa-miR-328-3p
- hsa-miR-877-3p
- hsa-miR-1972
- hsa-miR-514a-3p
- hsa-miR-885-3p
- hsa-miR-514b-3p
- hsa-miR-3125
- hsa-miR-1915-3p
- hsa-miR-367-3p
- hsa-miR-425-3p
- hsa-miR-150-3p
- hsa-miR-329-3p
- hsa-miR-362-3p
- hsa-miR-338-3p
- hsa-miR-1225-3p
- hsa-miR-10b-3p
- hsa-miR-671-3p
- hsa-miR-4267
- hsa-miR-324-3p
- hsa-miR-186-3p
- hsa-miR-1207-3p
